HP_HYPOREFLEXIA_OF_UPPER_LIMBS
Homo sapiens, MSigDB 2026.2.Hs, Human Phenotype Ontology

Hyporeflexia of upper limbs. Reduced intensity of muscle tendon reflexes in the upper limbs. Reflexes are elicited by stretching the tendon of a muscle, e.g., by tapping. [https://orcid.org/0000-0002-0736-9199]

Exact source: HP:0012391

Members (15):
ACOX1, ATP6AP2, GDAP1, HSPB1, HSPB8, INPP4A, JPH1, MT-TE, NDC1, PMP22, RAB3A, RUBCN, RYR1, SPTAN1, ST3GAL5
